# RNA splicing (GO:0008380)

Organism: Caenorhabditis elegans
Source: WormEnrichr library GO Biological Process GeneRIF
Set type: genes linked to the term through PubMed papers that mention both

Genes (37):
asd-1, cacn-1, cha-1, col-99, daf-19, daf-2, ddx-23, emb-4, ess-2, exc-7, fox-1, gld-1, hrde-1, ire-1, let-7, mec-8, mev-1, nlg-1, nono-1, pek-1, prmt-7, prmt-9, ptb-1, rpb-2, rpm-1,
sart-3, sfa-1, sig-7, smn-1, sup-12, tdp-1, teg-1, unc-17, unc-75, usip-1, vpr-1, xbp-1
